GO term: dicarboxylic acid transport
Species: Schizosaccharomyces pombe
Database: Gene Ontology annotations
Description: The directed movement of dicarboxylic acids into, out of or within a cell, or between cells, by means of some agent such as a transporter or pore.
Identifier: GO:0006835
Parent terms: is a carboxylic acid transport
Child terms with annotated genes: C4-dicarboxylate transport (4); alpha-ketoglutarate transport (2); isopropylmalate transport (1); L-glutamate import (2); glutamate transmembrane import into vacuole (1); malonic acid transport (1)
Aspect: biological process
Evidence codes: IEA electronic annotation

Genes annotated directly (1):
- SPOM_SPBC365.16 (uncharacterized protein): involved in, IEA

Further genes annotated to more specific terms (6):
avt5 mae1 oac1 odc1 SPOM_SPCC794.06 yhm2
